glutamate binding
Homo sapiens, miEAA, miRPathDB GO Molecular function mature

microRNAs (3):
hsa-miR-1255b-5p, hsa-miR-302a-5p, hsa-miR-1255a
